microRNA set: negative regulation of phosphatidylinositol-3,4,5-trisphosphate 5-phosphatase activity (GO:2001145)
Species: Mus musculus
Database: miEAA, GO Annotations indirect mature

microRNAs (1):
mmu-miR-324-3p
